# Clinodactyly of toe

Organism: Homo sapiens
Source: DisGeNET, all sources
Class: Congenital Abnormality

Score 0.1 to 0.3 (8):
FLI1 FLNA KCNQ1 MTM1 SALL1 SATB2 SIN3A DACT1

UMLS: C4021770
